developmentally
Homo sapiens, Harmonizome dataset GeneRIF Biological Term Annotations

Set type: biological term
Association: gene-biological term associations from literature-supported statements describing functions of genes
Measurement: association by literature curation

Genes (91):
HOXB4 KCNH2 FPR1 AGTR1 FRG1 NBR1 CAMK2B MIR490 NEDD4 ITCH HBG1 RYR1 SLC5A1 KLF6 POU5F1 AGTR2 FGFR2 FOXF1 RALGAPA1 MIR218-1 EGFR TGFB2 BMP4 SMARCA2 TLR2
ARL5A DAAM1 SFTPC TRA2B GAL SOX11 KCNA5 NEDD4L TGFBR2 LBX1 NFYA SP1 KCNB1 PDGFRB FGFR1 CAMK2A SFTPB IFNG SST LIN28A MIRLET7G PARL HNF4A NANOG NKX2-1
TCF4 CXCL8 ZEB2 ZEB1 DISC1 NTNG1 PTEN STMN1 MIR204 BMPR1A FMO3 HBB TRPC3 SPATA25 EDIL3 CCNK SNAI1 TGFB1 ACVR1C CBX5 SCN2A CBL PAK5 INSM1 MCL1
KDM5A HSPA8 CASP9 TH BMP2 BIRC5 AMELX ANTXR1 ST8SIA2 OXT NCAM1 NEDD8 RAB4A SCGN SGK1 SNCA
